Organism: Sus scrofa
Source: Gene Ontology annotations
Aspect: biological process
Evidence codes: IEA electronic annotation

Genes annotated directly: involved in, IEA (7):
- MUL1 (mitochondrial E3 ubiquitin protein ligase 1)
- HK2 (hexokinase 2)
- PINK1 (PTEN induced kinase 1)
- CDC37 (cell division cycle 37, HSP90 cochaperone)
- ATP5IF1 (ATP synthase inhibitory factor subunit 1)
- TOMM7 (translocase of outer mitochondrial membrane 7)
- HDAC6 (histone deacetylase 6)

GO term: positive regulation of type 2 mitophagy
Any process that activates or increases the frequency, rate or extent of type 2 mitophagy.
Identifier: GO:1905091
Synonyms: positive regulation of Park2-mediated stimulation of mitophagy in response to mitochondrial depolarization; positive regulation of parkin-mediated stimulation of mitophagy in response to mitochondrial depolarization; positive regulation of PRKN-mediated stimulation of mitophagy in response to mitochondrial depolarization
Parent terms: is a positive regulation of mitophagy; is a regulation of type 2 mitophagy
Regulates: positively regulates type 2 mitophagy
